Organism: Homo sapiens
Source: GenCC gene-disease validity submissions

Genes (1):
- F8 (coagulation factor VIII): definitive (x-linked, ClinGen) PMID:2105106 PMID:2987704; strong (x-linked, Labcorp Genetics (formerly Invitae)) PMID:8486358 PMID:11110718; strong (x-linked, PanelApp Australia) PMID:2986011 PMID:3097553

Disease: hemophilia A
Identifier: MONDO:0010602
